# pre-mRNA 5'-splice site binding

Organism: Drosophila melanogaster
Source: Gene Ontology annotations
Aspect: molecular function
Evidence codes: IBA biological aspect of ancestor; IDA direct assay; IEA electronic annotation

Binding to a pre-mRNA 5' splice site sequence.

Genes annotated directly (2):
- Prp39 (pre-mRNA processing factor 39): contributes to, IBA
- snRNA:U11 (small nuclear RNA U11): enables, IDA PMID:33154379; IEA

Genes annotated directly: enables, IEA (8):
- snRNA:U1:21D (small nuclear RNA U1 at 21D)
- snRNA:U1:82Eb (small nuclear RNA U1 at 82Eb)
- snRNA:U1:95Ca (small nuclear RNA U1 at 95C a)
- snRNA:U1:95Cb (small nuclear RNA U1 at 95C b)
- snRNA:U1:95Cc (small nuclear RNA U1 at 95C c)
- snRNA:U4atac (small nuclear RNA U4atac)
- snRNA:U6atac (small nuclear RNA U6atac)
- snRNP-U1-C (small ribonucleoprotein particle U1 subunit C)

Identifier: GO:0030627
Synonyms: pre-mRNA 5' splice site binding
Parent terms: is a pre-mRNA binding
